# HOXD13 (homeobox D13)

Organism: Homo sapiens
Source: ChEA3 tissue library, breast
Content: genes co-expressed with the factor in samples of this tissue

Co-expressed genes (300):
IRS4, RP6-24A23.6, CRYGD, LIN28B, COX7BP1, BEND4, RP11-703I16.2, POU4F1, CALCB, IGF2BP1, HOXD11, SLC24A5, HEY1, FRG2DP, DCT, SLC5A4, RP11-218E15.1, RXRG, RADX, TYR, DASS-161H22.6, UGT2B26P, CCDC181, FXYD6P2, HOXB9,
IGSF11, RP11-21I4.3, LRCH2, ZCCHC12, CBX3P7, HOXB6, FOXD3, IFNWP5, ADAMTS1, PLP1, AP000705.6, HAUS6, GPR50, RP11-72M10.2, LLPAC-136A2.1, AMOT, GSTM3P1, TUBB4A, RP13-324D24.1, SLIT2, LZTS1, AP000445.1, LINC02693, SALL1, ADAM11,
UTS2R, EN2, CDC7, POU3F2, GDF7, SPATS1, TYRP1, QPCT, AF001550.9, OR51K1P, IFNA11P, IGLCOR22-1, AC243734.1, ZNF711, CPSF1P1, TRIM9, ATP6V1G2-DDX39B, AC079781.5, MYO5A, KLHL15, RP11-616M22.9, OR51B5, KRTAP19-1, AC087499.9, RP11-536C10.5,
DFFA, MITF, ISL2, MIEF1, OR52D1, PAGE2, SERBP1, TRIM48, MLANA, CAPN3, BMS1P13, CSNK1E, LRRC4B, AC005105.2, CCN3, HPS5, GPR143, FOXG1, FARP2, OR51B4, OTUD3, AC009274.6, TRIM51, AC087499.5, NPAS1,
RPS15, CKB, RP11-242D8.2, PSMC3IP, RPL36A, RP11-551L14.7, RP11-203P23.2, CTAG2, CGB1, BCHE, HOXD12, ZNF280A, CDC25A, ETV5, IGLVI-38, RP11-263F14.3, INPP5F, PRPS1, MPI, AGK, DLX2, SCML1, NUDT11, MAGEA1, ZNF697,
HOXB5, C2orf69P2, ALDH1A2, IFNWP18, NEFL, MID1, PDXP, TMEM132E, AC087499.7, CSRP2, IGLVIVOR22-1, EYA4, ZCCHC18, RP11-242D8.3, RP11-46I1.2, ZC3HC1, TXLNA, GART, TMEFF1, DIS3, KRT19P6, PRAME, ZNF326, RP11-480G7.2, AC091180.1,
WDFY1, MTCO1P55, CTB-60B18.6, PRKAB2, HOXC4, PAGE2B, KRTAP7-1, KAT2B, SCML2, RP11-434D2.9, CDCA7, SLC7A3, AC126365.1, RP5-1065J22.4, EPB41, TBC1D7, RP11-777B9.1, VN1R108P, AK2, EPHA3, RP11-712L6.8, RP11-1113L8.2, ABCB5, RPA2, GJB1,
ZIC5, CCDC138, ZRANB2, LONRF3, RNF138, ACP5, CTB-180A7.8, S100B, EBLN1, GPR151, HOXA4, DAAM2, RP11-12A20.11, MEGF10, TUB, PDCD11, RP11-203L2.3, ASIC1, C10orf90, RP11-467M13.3, RP11-378I6.3, RLIM, MTATP6P15, PHF6, OLIG2,
ARMCX5, SASS6, ITGB1BP2, YARS1, OPN1SW, KLHL23, TMEM255A, CFAP276, SNCB, DBF4B, HOXB8, ALX1, JUN, DIPK1B, COCH, CTD-2228K2.1, PABPC4L, DNAJC19P5, ST6GALNAC3, TMEM177, HSD3BP5, NUDT10, SLC35B4, DEPDC7, DRC9,
ZNF106, RP1-85D24.1, CLCN5, HOXB4, ZNF79, USP28, ADAM23, LNP1, RP11-751K21.1, RP11-386M24.1, TBC1D16, TLE4, HNRNPA1, ZNF449, MSH4, MGARP, WDCP, ATP6V1B2, DCAF16, ANO5, SNX30, KDELR3, FBXL21P, WDR12, PAX3,
TRIB2, DHX33, MFSD12, FAM217A, RPL23AP42, PMAIP1, PRKD3, ELOA, DUSP9, HNRNPR, SNX5, HNRNPA1P16, NCR3LG1, DIRAS1, CDT1, SDCBP, ANKRD54, NDUFS7, RP11-345F18.1, TCOF1, WDR3, CIAO1, RNF175, THOC3, ADAMTS3,
C22orf46P, LBX1, AP1S2, FANCB, ADD2, EXO1, XRCC6, NEU3, MGAT5, LOC102724560, UPF3B, CTC-281F24.5, RNF151, OR51I2, VMA21, ZNF773, MRPL37, OBI1, HPCAL4, LSM11, MTMR2, ST3GAL6, CBX6, MAGEA12, AP1B1P2
